Organism: Homo sapiens
Source: Harmonizome dataset DisGeNET Gene-Disease Associations
Set type: disease
Association: gene-disease associations curated from genetic association studies
Measurement: genetic association by data aggregation from genome-wide association and other genetic association studies

Genes (18):
- PHGDH (phosphoglycerate dehydrogenase)
- COMT (catechol-O-methyltransferase)
- TWIST1 (twist family bHLH transcription factor 1)
- ASPSCR1 (ASPSCR1 tether for SLC2A4, UBX domain containing)
- PAEP (progestagen associated endometrial protein)
- EEF1A2 (eukaryotic translation elongation factor 1 alpha 2)
- TWIST2 (twist family bHLH transcription factor 2)
- ABCB6 (ATP binding cassette subfamily B member 6 (LAN blood group))
- TPO (thyroid peroxidase)
- BMS1 (BMS1 ribosome biogenesis factor)
- STAT1 (signal transducer and activator of transcription 1)
- DSG1 (desmoglein 1)
- GRIA1 (glutamate ionotropic receptor AMPA type subunit 1)
- CARD16 (caspase recruitment domain family member 16)
- EGFR (epidermal growth factor receptor)
- BBS2 (Bardet-Biedl syndrome 2)
- ACACA (acetyl-CoA carboxylase alpha)
- FRAS1 (Fraser extracellular matrix complex subunit 1)

Gene set: Ablepharon
Absent eyelids. (Human Phenotype Ontology, HP_0011224)
Link: https://www.disgenet.org/browser/0/1/0/C0266574
